# charcot-marie-tooth disease

Organism: Homo sapiens
Source: Enrichr library OMIM Disease
Set type: genes associated with a disease
Resource: http://www.omim.org/downloads

Genes (27):
- CMT2B2
- CMT2G
- DNM2 (dynamin 2)
- EGR2 (early growth response 2)
- FGD4 (FYVE, RhoGEF and PH domain containing 4)
- FIG4 (FIG4 phosphoinositide 5-phosphatase)
- GARS1 (glycyl-tRNA synthetase 1)
- GBF1 (golgi brefeldin A resistant guanine nucleotide exchange factor 1)
- GDAP1 (ganglioside induced differentiation associated protein 1)
- HOXD10 (homeobox D10)
- HSPB1 (heat shock protein family B (small) member 1)
- HSPB8 (heat shock protein family B (small) member 8)
- KIF1B (kinesin family member 1B)
- LITAF (lipopolysaccharide induced TNF factor)
- LMNA (lamin A/C)
- MFN2 (mitofusin 2)
- MPZ (myelin protein zero)
- MTMR2 (myotubularin related protein 2)
- NDRG1 (N-myc downstream regulated 1)
- NEFL (neurofilament light chain)
- PMP22 (peripheral myelin protein 22)
- PRPS1 (phosphoribosyl pyrophosphate synthetase 1)
- RAB7A (RAB7A, member RAS oncogene family)
- SBF2 (SET binding factor 2)
- SH3TC2 (SH3 domain and tetratricopeptide repeats 2)
- TRPV4 (transient receptor potential cation channel subfamily V member 4)
- YARS1 (tyrosyl-tRNA synthetase 1)
